Organism: Homo sapiens
Source: Enrichr library BioPlex 2017
Set type: proteins that physically interact with the named protein or belong to its complex
Resource: http://bioplex.hms.harvard.edu/

Genes (12):
C6orf141, CCNJL, CDC16, CLINT1, CRYL1, HAVCR2, NCAPH2, PICALM, QPRT, STAMBP, STAMBPL1, TIMCC

Set: PIK3C2A
